# Idiopathic Osteoarthritis

Organism: Homo sapiens
Source: Harmonizome dataset DisGeNET Gene-Disease Associations
Set type: disease
Association: gene-disease associations curated from genetic association studies
Measurement: genetic association by data aggregation from genome-wide association and other genetic association studies

disease cluster belonging to disease group metabolic (Genetic Association Database)

Genes (61):
POLDIP2 NAMPT IL1B BMP4 FRZB PTK2B NOTCH1 CTNNB1 ENPP1 COL2A1 HFE MAPK14 MICAL3 MEFV GRAP2 GHR ROM1 SMAD3 MMP13 LRRC32 AIMP2 COL9A1 IGF1 SERPINA3 BMPR1A
TPSG1 VEGFA TLR10 CALCA VDR CLU IL1A SERPINA1 CRK MAPK1 DNASE1L3 CNGB1 GH1 ESR1 PTH2R BMP2 DNMT1 PHB1 PITX1 MMP1 MMP3 RNF19A GNL3 SFRP4 BID
HLA-B TNFAIP6 CCL8 MGP COL1A1 SPP1 AHSA1 DNMT3B GDF5 MAPKAPK2 HCK

Link: https://www.disgenet.org/browser/0/1/0/C0409952
